# negative regulation of synapse maturation

Organism: Gallus gallus
Source: Gene Ontology annotations
Aspect: biological process
Evidence codes: IEA electronic annotation

Any process that stops, prevents or reduces the frequency, rate or extent of synapse maturation.

Genes annotated directly (1):
- NEUROD2 (neuronal differentiation 2): involved in, IEA

Identifier: GO:2000297
Synonyms: negative regulation of synaptic maturation
Parent terms: is a negative regulation of developmental process; is a regulation of synapse maturation; is a negative regulation of synapse organization
Regulates: negatively regulates synapse maturation
